Lymphedema-distichiasis syndrome
Homo sapiens, Enrichr library Rare Diseases AutoRIF ARCHS4 Predictions

Set type: genes associated with a disease
Resource: https://amp.pharm.mssm.edu/geneshot/

Genes (200):
ARHGAP35, JCAD, CCN2, SASH1, MOGS, ATN1, EPB41L2, NOTCH3, PTMS, PLCG1, FLNA, HNRNPUL1, SYNGAP1, NACC1, SIN3B, SH3BP4, HCFC1, POFUT2, NDST1, AGRN, EPHB4, SKI, GCN1, SHC1, ARFGAP1,
MLLT1, BOK, GPR107, PTPRS, BCL9L, DAG1, HNRNPL, PTPN23, TNS2, UBFD1, NFE2L1, RAB11FIP5, INF2, SCRIB, DOCK6, MTA1, STRN4, WWC2, NCOR2, INPPL1, EHD2, CKAP4, ZBTB12, AP3D1, ARHGAP23,
CLIC4, SEC61A1, CARM1, MRC2, SMTN, CTIF, TIMP2, LLGL1, PODXL, BTBD2, SEPTIN9, CSNK1E, GPR176, TTYH3, PTK7, CNOT12, TNPO2, PLXNB1, GANAB, KIRREL1, MLEC, NEURL4, INTS1, SMARCD1, MYL9,
NFATC4, BCAR1, COL4A2, GPC1, NT5DC2, SH3PXD2A, TEAD1, KIF1C, NOMO1, ICMT, CDC42BPB, LAMC1, ACIN1, LAMB2, HS6ST1, DAB2IP, PTBP1, TAOK2, MYO1C, FN1, ILF3, PKD1P1, EEF2, CRIM1, COL6A1,
LMNB2, TRAF7, BAG6, SPTBN1, RANGAP1, PRRC2B, VASN, GAS6, ARHGEF17, RHBDF1, MAP4, SREBF2, CHPF, ACTN1, ERF, GNB1, DBN1, TSPAN9, HDLBP, SPINDOC, PRRC2A, LRP1, MPRIP, ARHGEF25, ACTN4,
SERPINH1, KDM5C, PLXNA1, SCARF2, COL16A1, ATXN7L3, ATXN2L, TPM4, RAD23B, EIF4G1, ADGRA2, TRIO, RRBP1, TRIM28, PXDN, ZC3H7B, SNX33, MTSS2, PLOD1, GTF3C1, MINK1, YAP1, COL18A1, ADAMTS7, SELENON,
FKBP10, ABL1, KHSRP, FAM168B, CIC, SH3PXD2B, IRS1, ANKRD52, SYDE1, SPTAN1, PLXNB2, NID1, LZTS2, NOP9, TEAD3, FZD7, DVL3, TMEM184B, GALNT2, SLC39A7, CDC42EP1, PCDH1, SCAF1, FSTL1, SLC12A4,
RP11-958N24.1, CEP170B, TEAD2, NLGN2, CTNND1, DVL1, PRR12, LRP5, SBF1, ITGB5, LAMB1, MXRA8, MFGE8, MEGF8, PIP5K1C, TRAM2, DOCK1, UPF1, FBXL19, FGFR1, SORBS3, EFEMP2, FERMT2, APP, FSCN1
